Cell type: Dln, Spleen
Species: Mus musculus
Database: singleCellBase
Subtypes: N1
Papers: Single-Cell Profiling Defines Transcriptomic Signatures Specific to Tumor-Reactive versus Virus-Responsive CD4+ T Cells
Tissue: Spleen

Markers, PMID 31801070 (2):
- Foxp3 (forkhead box P3)
- Il2ra (interleukin 2 receptor, alpha chain)
